manganese ion transmembrane transport
Homo sapiens, Gene Ontology annotations

A process in which a manganese ion is transported from one side of a membrane to the other by means of some agent such as a transporter or pore.

Identifier: GO:0071421
Synonyms: manganese ion membrane transport; transmembrane manganese transport
Parent terms: is a manganese ion transport; is a monoatomic cation transmembrane transport
Child terms with annotated genes: manganese ion export across plasma membrane (1); mitochondrial manganese ion transmembrane transport (1)
Aspect: biological process
Evidence codes: IBA biological aspect of ancestor; IEA electronic annotation; IMP mutant phenotype

Genes annotated directly (3):
- SLC39A14 (solute carrier family 39 member 14): involved in, IMP PMID:31028174; IMP PMID:31699897; IEA
- SLC39A8 (solute carrier family 39 member 8): involved in, IMP PMID:28481222; IMP PMID:29453449; IMP PMID:31699897; IEA
- TMEM165 (transmembrane protein 165): involved in, IBA

Genes annotated directly: involved in, IEA (7):
- ATP13A1 (ATPase 13A1)
- ATP2C1 (ATPase secretory pathway Ca2+ transporting 1)
- ATP2C2 (ATPase secretory pathway Ca2+ transporting 2)
- RYR2 (ryanodine receptor 2)
- SLC11A1 (solute carrier family 11 member 1)
- SLC11A2 (solute carrier family 11 member 2)
- TRPM2 (transient receptor potential cation channel subfamily M member 2)

Further genes annotated to more specific terms (1):
SLC30A10
